labellar multidendritic neuron
Drosophila melanogaster, Alliance of Genome Resources curated wild-type expression

Mechanosensory multidendritic neuron that innervates the labellum (Zhang et al., 2016). There is one of these innervating each of the two bilaterally symmetrical labella, extending to the bases of many, mainly L-type, labial sensilla (Zhang et al., 2016). This cell expresses the genes Transmembrane channel-like and Transmembrane protein 63, which are required for different aspects of its mechanosensory function (Zhang et al., 2016; Li and Montell, 2021). Its cell body is in the proximal part of the labellum and its axons project to the subesophageal zone, innervating a region distinct from that innervated by gustatory receptor neurons, such as those expressing Gr5a (Zhang et al., 2016).

Identifier: FBbt:00047313
Synonyms: md-L; md-L neuron; multidendritic neuron in the labellum
Parent terms: is a adult multidendritic neuron; is a mechanosensory neuron of labellum

Genes expressed here (2):
- Tmc (Transmembrane channel-like): (adult stage, in situ reporter) PMID:27478019; (adult stage, immunohistochemistry) PMID:27478019
- Gr5a (Gustatory receptor 5a): (adult stage, in situ reporter) PMID:27478019
